Compound: ADIPIPLON
Species: Homo sapiens
Database: Probes & Drugs

Targets (16):
- GABRQ (gamma-aminobutyric acid type A receptor subunit theta): partial agonist; drug target
- GABRA1 (gamma-aminobutyric acid type A receptor subunit alpha1): partial agonist; drug target
- GABRG3 (gamma-aminobutyric acid type A receptor subunit gamma3): partial agonist; drug target
- GABRG2 (gamma-aminobutyric acid type A receptor subunit gamma2): partial agonist; drug target
- GABRP (gamma-aminobutyric acid type A receptor subunit pi): partial agonist; drug target
- GABRA4 (gamma-aminobutyric acid type A receptor subunit alpha4): partial agonist; drug target
- GABRB1 (gamma-aminobutyric acid type A receptor subunit beta1): partial agonist; drug target
- GABRD (gamma-aminobutyric acid type A receptor subunit delta): partial agonist; drug target
- GABRA5 (gamma-aminobutyric acid type A receptor subunit alpha5): partial agonist; drug target
- GABRB3 (gamma-aminobutyric acid type A receptor subunit beta3): partial agonist; drug target
- GABRE (gamma-aminobutyric acid type A receptor subunit epsilon): partial agonist; drug target
- GABRA3 (gamma-aminobutyric acid type A receptor subunit alpha3): partial agonist; drug target
- GABRG1 (gamma-aminobutyric acid type A receptor subunit gamma1): partial agonist; drug target
- GABRA6 (gamma-aminobutyric acid type A receptor subunit alpha6): partial agonist; drug target
- GABRB2 (gamma-aminobutyric acid type A receptor subunit beta2): partial agonist; drug target
- GABRA2 (gamma-aminobutyric acid type A receptor subunit alpha2): partial agonist; drug target
